Organism: Drosophila melanogaster
Source: singleCellBase
Tissue: Ovary

Markers, PMID 31919193 (2):
odd, stumps

Cell type: Sheath cells, Ovary
Papers: A single-cell atlas of the developingDrosophilaovary identifies folliclestem cell progenitors
